lung benign neoplasm
Caenorhabditis elegans, Alliance of Genome Resources disease annotations

Identifier: DOID:3683
Synonyms: tumor of the lung
Parent terms: is a respiratory system benign neoplasm; is a Lung Neoplasms
Child terms with annotated genes: lung adenoma (1)
Evidence codes: IEA electronic annotation

Associated genes (1):
- let-60 (Ras protein let-60): implicated via orthology, IEA based on KRAS (Hsa)

Further genes annotated to more specific terms (1):
- apc-2 (Anaphase-promoting complex subunit 2)
